GOCC_OTHER_ORGANISM_CELL_MEMBRANE
Mus musculus, MSigDB 2026.2.Mm, GO cellular component

other organism cell membrane

Exact source: GO:0044218

Members (8):
- AI182371 (expressed sequence AI182371)
- C6 (complement component 6)
- C7 (complement component 7)
- C8a (complement component 8, alpha polypeptide)
- C8b (complement component 8, beta polypeptide)
- C8g (complement component 8, gamma polypeptide)
- C9 (complement component 9)
- Hc (hemolytic complement)
